Organism: Homo sapiens
Source: Harmonizome dataset GeneRIF Biological Term Annotations
Set type: biological term
Association: gene-biological term associations from literature-supported statements describing functions of genes
Measurement: association by literature curation

Genes (13):
ARHGEF9 CAPN1 CDK5 DYNLL1 EVL GLRB GPHN GRIP1 GSK3B MAPK3 PPA1 PRKCA RHOQ

Gene set: gephyrin
